Compound: PD227850
Species: Homo sapiens
Database: Probes & Drugs

Targets (4):
- L3MBTL1 (L3MBTL histone methyl-lysine binding protein 1): biochemical pActivity 6.25
- NPC1 (NPC intracellular cholesterol transporter 1): biochemical pActivity 5.4
- RORC (RAR related orphan receptor C): biochemical pActivity 4.68
- RAB9A (RAB9A, member RAS oncogene family): biochemical pActivity 5.95
